Organism: Caenorhabditis elegans
Source: WormEnrichr library Phenotype GeneRIF Predicted zscore
Set type: genes predicted for the term from their co-expression with genes already linked to it

Genes (200):
dmsr-8, T28D6.5, twk-17, C06E7.2, che-7, tig-2, nrx-1, snt-1, nep-26, mec-17, lgc-56, pde-1, gcy-8, tpan-1, unc-9, unc-8, trk-1, ubc-17, unc-77, dop-5, T12A7.2, cha-1, egl-2, cah-2, qui-1,
unc-2, F21D12.3, pdf-1, frm-8, tbc-16, W02C12.2, rgs-6, inx-1, nrsn-1, degt-1, unc-13, kcnl-3, sol-1, pghm-1, pgal-1, mec-9, kin-1, F32B5.7, F28E10.1, unc-17, lron-5, snet-1, unc-46, F20D6.8, ckr-2,
ser-2, lgc-58, bug-1, unc-80, F10E7.9, madd-4, nep-11, mec-7, nssp-70, snt-7, flp-27, prhg-1, ilcr-1, rhgf-1, pll-1, avr-14, nssp-60, sue-1, unc-10, npr-3, sbt-1, snt-4, apt-9, cpna-5, oig-8,
aex-3, K09E4.4, jnk-1, K05F1.6, unc-41, flp-1, Y73F8A.5, unc-36, Y119C1B.3, gnrr-4, nep-21, acy-1, unc-18, ida-1, mec-2, cah-6, twk-43, tmem-132, mec-18, lgc-46, npr-16, shl-1, unc-25, ilys-4, slo-2,
unc-58, mpz-1, cmk-1, sng-1, kcnl-1, glr-5, jip-1, rab-3, dop-2, sto-2, npr-18, F14B6.2, Y67A10A.7, C34B4.3, mec-1, T06G6.3, cal-4, rbf-1, npr-2, clip-1, unc-104, clh-2, Y106G6G.2, ZK1067.4, gar-2,
cest-19, syd-1, unc-47, plc-1, seb-3, lgc-38, T27A10.2, arcp-1, abts-3, srsy-2, nhr-1, amt-3, gbb-2, T06F4.1, sad-1, H01G02.3, dat-1, marc-5, flp-9, K02F2.5, nlp-99, che-12, unc-103, drn-1, pdfr-1,
rpy-1, tag-180, ckr-1, tyra-3, cdka-1, daf-37, tyra-2, W05H12.1, pde-4, lgc-39, exp-2, tbc-18, lron-14, unc-43, nlp-21, ncx-4, gpr-158, npr-29, mfsd-6, acy-2, dgk-5, cho-1, pitp-1, ZC581.9, sipa-1,
scd-2, DH11.5, shk-1, acr-2, lim-9, rga-6, tbc-8, ssr-2, egl-21, F54G2.1, snn-1, unc-79, ZK265.7, H10E21.5, nca-2, F13E6.2, R02D5.6, lge-1, gar-1, klu-1, glc-3, ccb-1, cab-1, C26D10.6, unc-1

Gene set: epithelial cell physiology variant
